NUS1
Homo sapiens, miEAA, NPInter mature

microRNAs (18):
- hsa-miR-1185-5p
- hsa-miR-150-3p
- hsa-miR-218-1-3p
- hsa-miR-30a-3p
- hsa-miR-30b-3p
- hsa-miR-30c-1-3p
- hsa-miR-30d-3p
- hsa-miR-30e-3p
- hsa-miR-31-5p
- hsa-miR-3133
- hsa-miR-3159
- hsa-miR-374a-3p
- hsa-miR-374b-3p
- hsa-miR-491-3p
- hsa-miR-541-3p
- hsa-miR-551b-3p
- hsa-miR-659-3p
- hsa-miR-877-3p
